dorsal longitudinal lymphatic vessel
Danio rerio, ZFIN single-gene phenotypes, by affected structure or process

Identifier: ZFA:0005320
Synonyms: dllv
Parent terms: is a axial lymph vessel
Aspect: zebrafish anatomy

Genes whose perturbation gives this phenotype (2):
- mafba (MAF bZIP transcription factor Ba): (absent) mafba<uq4bh/uq4bh>; nz101Tg; y7Tg ZDB-PUB-150809-5
- ccbe1 (collagen and calcium binding EGF domains 1): (aplastic) y1Tg + MO1-ccbe1 ZDB-PUB-090319-10; (aplastic) ccbe1<hu3613/hu3613>; y1Tg ZDB-PUB-090319-10
